# Mctp2

Organism: Mus musculus
Source: miEAA, miRTarBase mature

microRNAs (8):
- mmu-miR-106a-5p
- mmu-miR-106b-5p
- mmu-miR-17-5p
- mmu-miR-20a-5p
- mmu-miR-20b-5p
- mmu-miR-592-5p
- mmu-miR-669n
- mmu-miR-93-5p
